# ABalapaappa

Organism: Caenorhabditis elegans
Source: WormBase anatomy annotations

embryonic cell

Genes expressed here (3):
- egl-18 (Putative transcription factor egl-18): WBPaper00004833 | enriched, WBPaper00061340
- elt-6 (Transcription factor elt-6): WBPaper00004833
- hcp-3 (Histone H3-like centromeric protein hcp-3): uncertain, WBPaper00005281

Genes expressed here: enriched, WBPaper00061340 (298):
C33A12.4 gasr-8 Y64G10A.7 tmem-231 pold-2 F59B10.2 uig-1 lin-5 met-1 ZC21.10 srh-172 ast-1 F21D9.11 ccep-135 ins-2 deg-1 lem-3 adt-1 nphp-1 cdap-2 R07E5.17 tbcb-1 unc-83 sdz-9 T05B11.7
srbc-33 C48B4.3 tctn-1 ZK512.1 cfi-1 ZK930.6 Y66A7A.9 C09D4.1 exc-9 sysm-1 Y22D7AL.4 skr-19 adah-1 pac-1 sdz-10 srr-2 mks-1 cnt-2 lin-17 mec-6 pop-1 maph-9 daf-10 Y75B8A.18 rbbp-5
fbxb-69 ZK287.1 hil-7 tmem-107 T28B8.1 jbts-14 M01A8.1 rpi-2 del-2 F48E3.6 syd-9 rsa-2 col-50 str-81 E01G4.5 mis-12 Y50C1A.2 tmem-138 F19G12.11 mab-20 pmp-3 enee-1 asp-4 bbs-1 coel-1
plr-1 dyf-2 lron-3 ceh-13 lipl-7 fbxb-100 aat-3 igcm-1 skr-21 fbxb-43 cdk-1 C04A11.2 wrm-1 ccb-2 efn-4 bbs-2 grsp-2 mks-3 fkh-8 Y17D7C.6 F19G12.3 dyf-17 bbs-9 dyf-5 daf-19
nphp-4 crim-1 ref-2 mks-6 Y57G11B.6 ndrr-2 ceh-48 fbxb-115 Y11D7A.3 ilys-4 C42D4.18 ced-11 cdh-12 dyf-11 Y105C5B.19 tmem-218 che-2 famh-161 btb-10 xbx-1 srh-171 T23C6.4 tmem-17 siah-1 fbxb-42
Y58A7A.5 skr-20 tag-342 wdr-60 T22C1.6 bbs-8 F11G11.4 col-150 ubq-1 ptp-1 ethe-1 ceh-8 D1081.6 ceh-43 bbs-5 C37C3.17 T09B4.5 F08D12.4 M110.9 dyf-1 egl-1 his-24 C27A7.5 kbp-2 cle-1
W04A8.3 F31B12.4 unc-2 F52B5.7 brd-1 ver-3 C01G10.5 snpn-1 C02B10.4 T02G5.3 gogo-1 fmi-1 hbl-1 madf-5 dyf-13 unc-84 hil-2 C03B8.3 dylt-2 C27A2.8 cank-26 hil-3 kmo-2 C01G5.25 ZK783.7
ift-81 egl-46 M01D1.12 F58D2.2 osm-12 lgc-20 lin-15A hmg-1.2 htz-1 C43D7.8 fbxb-75 tmem-189 kola-3 C17E4.19 fbxb-105 fbxb-63 Y116F11A.6 smu-2 osm-6 fbxb-70 hmg-11 swsn-9 H40L08.2 F40F4.7 nlg-1
F48E3.9 C17E4.1 ccep-290 cdh-3 ifta-2 T02C1.2 che-13 cav-1 ral-1 dyf-3 K07C11.10 M01H9.5 egl-43 C48D1.1 igcm-4 sld-5 R11G1.2 sox-2 ift-20 C24H12.2 F52G3.1 ZC373.5 arl-13 K04F10.2 fbxb-50
clc-6 T27F7.12 ham-1 ugt-50 fbxb-111 fbxb-45 anoh-2 T01B10.5 rsa-1 Y50D7A.10 fbxa-137 crb-1 osm-5 F58D2.3 rab-28 bbs-4 C43H6.6 arl-6 lelo-3 agr-1 knl-2 zfp-3 Y58A7A.4 riok-1 K02B12.2
ifta-1 ark-1 tbb-4 daf-42 cutl-29 hlh-3 B0432.9 W01C8.5 flwr-1 ins-3 lin-42 mapk-15 fbxb-44 E01A2.8 Y54F10BM.9 C33A12.3 col-72 aak-2 C03C10.2 clec-266 arrd-4 mnk-1 ajm-1 R04A9.7 dyf-7
srh-173 sea-2 hmg-1.1 Y17G9B.11 C28G1.2 T24F1.7 Y17D7B.10 rig-5 atic-1 spp-22 talp-3 mrp-6 M01G12.7 fbxb-107 ife-1 R01H2.8 C32B5.18 mksr-2 rab-10 ZC443.2 magu-2 C02B10.3 ift-139

Identifier: WBbt:0006196
Parent terms: is a embryonic cell
